Micronycteris minuta: curated Gene Ontology annotations
Source: UniProt-GOA
Evidence codes: ISS sequence or structural similarity

mitochondrial inner membrane (cellular component, GO:0005743)
- MT-CYB (Cytochrome b): located in, ISS
